Organism: Homo sapiens
Source: Harmonizome dataset HuBMAP ASCT+B Annotations
Set type: cell type
Association: gene-cell type associations from curated genetic association studies
Measurement: association by various assays and literature curation

Genes (13):
- DCN (decorin)
- PI16 (peptidase inhibitor 16)
- SCARA5 (scavenger receptor class A member 5)
- COL6A3 (collagen type VI alpha 3 chain)
- CDON (cell adhesion associated, oncogene regulated)
- COL1A2 (collagen type I alpha 2 chain)
- SLPI (secretory leukocyte peptidase inhibitor)
- PLA2G2A (phospholipase A2 group IIA)
- MFAP4 (microfibril associated protein 4)
- LUM (lumican)
- MFAP5 (microfibril associated protein 5)
- FBLN1 (fibulin 1)
- DCLK1 (doublecortin like kinase 1)

Gene set: Respiratory system_CT1_adventitial fibroblast
Link: http://purl.obolibrary.org/obo/CL_4028006
